ZNF48 (zinc finger protein 48)
Homo sapiens, ChEA3 tissue library, ovary

Content: genes co-expressed with the factor in samples of this tissue

Co-expressed genes (300):
ZNF768, XXYLT1, CD2BP2, TNNT1, ITPK1, FBXL19, MAZ, RNF40, PRPF19, LYPLA2P3, PAGR1, NFKBIL1, MAP2K2, ZFP41, TMEM81, SOX12, CTD-2555K7.3, PARD6A, RP11-758M4.3, HIRA, CDK4, ZNF512B, MYF6, POLL, LYAR,
ZNF689, PPM1AP1, CDIPT, DUS2, MMS19, DCAF7, IPO4, RP11-478C6.2, TRIM26BP, EPOR, MEPCE, GTF3C1, NR2F6, PPP4C, CTC-512J12.7, AC019185.2, CDC34, ALG1L12P, KLC2, RP11-260A9.1, RP11-707O23.5, CDC42BPG, PNMA3, OR7E13P, AJ239321.3,
RAC1P5, WASH4P, RP11-588L15.1, MTND6P32, THAP4, RP11-108M12.2, RP11-1H15.1, CAD, HIGD1AP9, RNF187, ENTREP2, POP7, RPS10P2, AC003002.4, KIF28P, RP11-525E9.1, PCBP4, MTND3P12, PLEKHM2, RP11-109M19.4, AC133965.1, TRBV16, EIF4BP7, MACROH2A2, RP11-301M17.1,
PRMT1, ZNF358, CYP4F62P, PTK7, PIN4P1, LIG1, CHRM4, RP11-39E3.5, UBE2O, CBX2, MRPL12, RP3-511B24.5, DEXI, USP21, UBE2L2, ZNF541, USP9YP3, EIF4A3, ZNF581, MPG, SMARCD2, KHNYN, ELAVL1, MYBPC2, GPS1,
RP11-810F22.1, AKT1S1, UBFD1, DNAJB2, AC093166.3, ZNF787, AAMP, HOXC5, GFER, PYCR1, TRBV24-1, HSPBP1, RP11-157K17.5, RFNG, C3orf49, RP9P, MCM2, ZCCHC3, TUFM, MRPS26, WDR18, TRIM28, KIF22, MEN1, ZNF784,
PTPA, NSUN2, DYNC1I2P1, POMGNT2, SAMD1, ADAMTS5, ICAM2, PIP4P1, GIPC1, PRRT3, RBFA, ATP5F1AP4, CCAR2, USP41P, GCNT7, CTB-50L17.10, RPS18P9, IRF2BP1, CHTF8, ALKBH4, TSPAN33, GREP1, UBTD1, PREB, ANKRD19P,
RALY, WASH2P, MARCHF9, RPS26P15, NPIPA7, ZDHHC1, RP11-314A20.1, SLC25A10, RAC3, ZNF853, FUZ, ZNRF1, RHEBP1, APH1A, OR7A19P, HMGXB4, MKS1, LRP4, PELP1, RCC2, RCC1L, CAMSAP3, PPM1G, RP11-752P2.1, BAHD1,
PINX1, ATXN7L3, MAPKBP1, CHD4, CYREN, RP11-815J4.7, GAPDHP21, LZTS2, ZNF833P, SLX9, EMC8, DUS1L, INO80B-WBP1, PDAP1, RP13-585F24.1, ADAM20P1, RNF41, PPP1R8, GSK3A, SLC75A1, RRP1, EPOP, SRSF9, SERPINH1, OXLD1,
SLC29A2, GID8, ZNF444, KRT8P50, RAB40C, ASF1B, BORCS6, ALYREF, ATP6V0E2, NTHL1, PEX16, C19orf73, CUEDC1, TRBV5-7, ITGA2B, SPDYE21, EMD, CSTF1, TMEM203, CARM1, RP11-397P13.6, RP11-468H14.1, ZNF670, WIZ, PRELID1,
DDX49, UPF1, ARHGEF25, ARHGAP39, TSEN54, SLC27A4, WBP1, LSM14B, TEAD3, RP11-1236K1.8, ZNF668, RMI2, SPINDOC, SCYL1, RPL18AP7, YDJC, ATG4B, AZU1, CDV3P1, RPS9, TRAV24, MTA1, NT5C, H3P26, YKT6,
MYPOP, C19orf81, PHOSPHO2, PKP3, ATP7B, AC096582.9, HNRNPA0, ZBTB22, TMEM201, AP000889.1, URAHP, TIGD5, CLEC18A, RPSAP15, CCDC137, SAXO5, PVRIG2P, GEMIN4, PCDHB15, BTBD2, TRAF4, KCTD2, GGT7, ZNF219, EFNA3,
GTF2F1, NMRAL1, SNX12, CBX8, NME2, MYOZ1, TATDN2, CHLSN, HEXIM2, DND1, SPATA2L, REXO4, SRMP2, AC006262.11, MPPED2, FFAR1, RP11-288H12.3, GNB2, KAT5, RP11-259P15.4, CTU1, TMEM161A, NFATC2IP, RPSA, RP11-133N21.7
